nephronophthisis 19
Rattus norvegicus, Rat Genome Database disease ontology annotations

A nephronophthisis that has material basis in homozygous or compound heterozygous mutation in the DCDC2 gene on chromosome 6p22.

Identifier: DOID:0111126
Synonyms: NPHP19
Parent terms: is a nephronophthisis
Evidence codes: ISO sequence orthology

Genes annotated directly (1):
- Dcdc2a (doublecortin domain containing 2a): ISO from OMIM; ISO from ClinVar PMID:16199547
